Gene group: AT-rich interaction domain containing (ARID)
Species: Homo sapiens
Database: HGNC gene groups
Description: In molecular biology, the ARID domain (AT-rich interaction domain; also known as BRIGHT domain)) is a protein domain that binds to DNA. ARID domain-containing proteins are found in fungi and invertebrate and vertebrate metazoans. ARID-encoding genes are involved in a variety of biological processes including embryonic development, cell lineage gene regulation and cell cycle control. Although the specific roles of this domain and of ARID-containing proteins in transcriptional regulation are yet to be elucidated, they include both positive and negative transcriptional regulation and a likely involvement in the modification of chromatin structure. The basic structure of the ARID domain appears to be a series of six alpha-helices separated by beta-strands, loops, or turns, but the structured region may extend to an additional helix at either or both ends of the basic six. Based on primary sequence homology, they can be partitioned into three structural classes: Minimal ARID proteins that consist of a core domain formed by six alpha helices; ARID proteins that supplement the core domain with an N-terminal alpha-helix; and Extended-ARID proteins, which contain the core domain and additional alpha-helices at their N- and C-termini.   References: PMID:24570593.
Identifier: HGNC group 418

Members (15):
ARID3A, KDM5B, ARID1A, ARID5A, KDM5C, KDM5A, ARID1B, ARID4A, JARID2, ARID5B, ARID3C, ARID4B, ARID3B, KDM5D, ARID2
